PMC9013323-13577 2022 685 MOESM7 ESM.docx-25-IRF4 IRF4
Homo sapiens, Enrichr library Rummagene transcription factors

Study: PMC9013323
Set type: gene sets mined from supplementary tables of open-access papers
Resource: https://rummagene.com/

Genes (58):
FOXO3, H3C13, PPP2R5D, BTN2A2, PRDM1, H3C2, MTHFD1L, ACTB, ID4, FOXC1, ZNF12, NUS1, PM20D2, ADGRG6, L3MBTL3, ACAT2, CD83, PPARD, PHACTR2, POLR1F, CNPY3, BAG2, TNFAIP3, H2AC8, CD109,
ANKRD6, TBPL1, BLTP3A, FAM8A1, QKI, H2BC5, BTN2A3P, H1-4, SP8, H3C15, TWIST1, NT5E, FOXF2, BTN2A1, ARID1B, SASH1, AMD1, RIPK1, KCTD20, PGBD2, SCAF8, MRM2, SH3BGRL2, H3C14, SLC60A2,
PGBD1, MARCKS, AIG1, SLC22A3, H2AC4, SRF, KDELR2, CYTH3
